Organism: Mus musculus
Source: CellMarker 2.0
Tissue: Brain
Condition: normal

Marker genes (2):
- Gnal (guanine nucleotide binding protein, alpha stimulating, olfactory type): experiment (PMID 32773035)
- Omp (olfactory marker protein): single-cell sequencing (PMID 26541607)

Cell type: Mature olfactory sensory neuron, Brain
Cell Ontology: CL:0000207
Papers: Single-cell transcriptomics reveals receptor transformations during olfactory neurogenesis. Science (New York, N.Y.) 2015 (PMID 26541607) | The role of the NMD factor UPF3B in olfactory sensory neurons. eLife 2020 (PMID 32773035)
